Organism: Mus musculus
Source: miEAA, GO Annotations indirect mature

microRNAs (10):
mmu-miR-124-3p, mmu-miR-15a-5p, mmu-miR-1950, mmu-miR-22-3p, mmu-miR-223-3p, mmu-miR-340-5p, mmu-miR-451a, mmu-miR-5110, mmu-miR-590-3p, mmu-miR-881-3p

microRNA set: synaptic target recognition (GO:0008039)
